# mitochondrial RNA metabolic process (GO:0000959)

Organism: Drosophila melanogaster
Source: FlyEnrichr library GO Biological Process 2018
Set type: genes annotated to a Gene Ontology biological process

Genes (11):
CG15390 mRpL12 mTerf3 mTerf5 mTTF mtTFB1 mtTFB2 PNPase PolrMT Rim2 Suv3
